Organism: Candida tropicalis MYA-3404
Source: Gene Ontology annotations
Aspect: cellular component
Evidence codes: IEA electronic annotation

Genes annotated directly (1):
- FAS1: part of, IEA

GO term: fatty acid synthase complex
A multienzyme complex that catalyses the synthesis of fatty acids from acetyl CoA.
Identifier: GO:0005835
Synonyms: cytosolic FAS complex; cytosolic fatty acid synthase complex; cytosolic type I FAS complex; cytosolic type I fatty acid synthase complex; FAS complex; fatty acid synthetase complex
Parent terms: is a intracellular protein-containing complex; is a catalytic complex
